Organism: Mus musculus
Source: miEAA, GO Annotations indirect mature

microRNAs (1):
mmu-miR-224-5p

microRNA set: negative regulation of exo-alpha-sialidase activity (GO:1903016)
